KRTAP15-1 (Homo sapiens): relations recorded in curated interaction databases

KRTAP15-1 interacts with ACY3 (IntAct/BioGRID) [PMID 32296183]; ANKHD1 (BioGRID) [PMID 32296183]; ARID5A (IntAct/BioGRID) [PMID 32296183]; ASB13 (IntAct/BioGRID) [PMID 32296183]; ASPHD2 (BioGRID) [PMID 33961781]; ATN1 (IntAct/BioGRID) [PMID 32296183]; C10orf55 (IntAct/BioGRID) [PMID 32296183]; CAMK2A (IntAct/BioGRID) [PMID 32296183]; CCDC102A (BioGRID) [PMID 33961781]; CCDC24 (IntAct/BioGRID) [PMID 32296183]; CCT6B (BioGRID) [PMID 33961781]; CERCAM (IntAct/BioGRID) [PMID 32296183]; CYSRT1 (IntAct/BioGRID) [PMID 32296183]; DAZAP2 (IntAct) [PMID 32296183]; DTX2 (IntAct/BioGRID) [PMID 32296183]; EGFR (BioGRID) [PMID 28065597]; FAM136A (BioGRID) [PMID 33961781]; FAM20B (BioGRID) [PMID 33961781]; FCHO1 (IntAct/BioGRID) [PMID 32296183]; FOXD2 (IntAct/BioGRID) [PMID 32296183]; GEMIN4 (IntAct/BioGRID) [PMID 32296183]; GRN (IntAct/BioGRID) [PMID 32296183]; HOXA1 (IntAct/BioGRID) [PMID 32296183]; HR (IntAct/BioGRID) [PMID 32296183]; INCA1 (IntAct/BioGRID) [PMID 32296183].
KRTAP15-1 interacts with INTS11 (IntAct/BioGRID) [PMID 32296183]; ITGB4 (IntAct/BioGRID) [PMID 32296183]; KPRP (IntAct/BioGRID) [PMID 32296183]; KRTAP10-8 (IntAct/BioGRID) [PMID 32296183]; KRTAP11-1 (IntAct/BioGRID) [PMID 32296183]; KRTAP12-1 (IntAct/BioGRID) [PMID 32296183]; KRTAP12-2 (IntAct/BioGRID) [PMID 32296183]; KRTAP13-2 (IntAct/BioGRID) [PMID 32296183]; KRTAP19-1 (IntAct/BioGRID) [PMID 32296183]; KRTAP19-5 (IntAct/BioGRID) [PMID 32296183]; KRTAP3-1 (IntAct/BioGRID) [PMID 32296183]; KRTAP3-2 (IntAct/BioGRID) [PMID 32296183]; KRTAP3-3 (IntAct/BioGRID) [PMID 32296183]; KRTAP4-11 (IntAct/BioGRID) [PMID 32296183]; KRTAP5-11 (IntAct/BioGRID) [PMID 32296183]; KRTAP5-3 (IntAct/BioGRID) [PMID 32296183]; KRTAP6-2 (IntAct/BioGRID) [PMID 32296183]; KRTAP9-2 (IntAct/BioGRID) [PMID 32296183]; LONP1 (BioGRID) [PMID 33961781]; MGAT5B (BioGRID) [PMID 32296183]; NEU4 (IntAct/BioGRID) [PMID 32296183]; NHLRC4 (IntAct/BioGRID) [PMID 32296183]; NIF3L1 (BioGRID) [PMID 33961781]; NOXA1 (IntAct/BioGRID) [PMID 32296183]; OTX1 (IntAct) [PMID 32296183].
KRTAP15-1 interacts with PATZ1 (IntAct/BioGRID) [PMID 32296183]; PEF1 (IntAct/BioGRID) [PMID 32296183]; PITX2 (IntAct/BioGRID) [PMID 32296183]; PLSCR3 (IntAct/BioGRID) [PMID 32296183]; POU1F1 (IntAct/BioGRID) [PMID 32296183]; POU2AF1 (IntAct/BioGRID) [PMID 32296183]; PRR13 (IntAct/BioGRID) [PMID 32296183]; PSMB1 (IntAct/BioGRID) [PMID 32296183]; RBPMS (IntAct/BioGRID) [PMID 32296183]; RHOXF2 (IntAct/BioGRID) [PMID 32296183]; RIN1 (IntAct/BioGRID) [PMID 32296183]; RNF111 (BioGRID) [PMID 33961781]; RNF208 (IntAct/BioGRID) [PMID 32296183]; SLC15A2 (IntAct/BioGRID) [PMID 32296183]; SMUG1 (IntAct/BioGRID) [PMID 32296183]; SOX14 (IntAct/BioGRID) [PMID 32296183]; SPAG8 (IntAct/BioGRID) [PMID 32296183]; TEKT3 (IntAct/BioGRID) [PMID 32296183]; TEKT5 (IntAct/BioGRID) [PMID 32296183]; TFAP2D (IntAct/BioGRID) [PMID 32296183]; TLE3 (IntAct/BioGRID) [PMID 32296183]; TOLLIP (IntAct/BioGRID) [PMID 32296183]; UBAP2 (IntAct/BioGRID) [PMID 32296183]; UFSP1 (IntAct/BioGRID) [PMID 32296183]; VAC14 (IntAct/BioGRID) [PMID 32296183].
KRTAP15-1 interacts with VGLL3 (IntAct/BioGRID) [PMID 32296183]; VPS37C (IntAct/BioGRID) [PMID 32296183]; VWCE (IntAct/BioGRID) [PMID 32296183]; WDR25 (IntAct/BioGRID) [PMID 32296183]; YPEL3 (BioGRID) [PMID 32296183]; ZBTB32 (IntAct/BioGRID) [PMID 32296183]; ZIC1 (IntAct/BioGRID) [PMID 32296183].